Organism: Homo sapiens
Source: Harmonizome dataset HMDB Metabolites of Enzymes
Set type: metabolite
Association: protein-metabolite associations by manual literature curation
Measurement: association by literature curation

Genes (34):
DGAT1, PNLIPRP1, CES1, LPL, MTTP, APOA5, CETP, CPT1A, MOGAT2, MGLL, DGAT2, PNPLA3, LIPE, CD36, LIPG, LIPF, CPT1B, CPT2, MOGAT3, MOGAT1, SLC27A1, APOE, PNLIP, APOC3, CEL,
APOB, LIPC, LIPA, P4HB, PNLIPRP2, APOA4, PLB1, APOA1, PNPLA4

Gene list: TG(20:3n6/20:4(5Z,8Z,11Z,14Z)/22:5(4Z,7Z,10Z,13Z,16Z))
Link: http://www.hmdb.ca/metabolites/HMDB53885
